Relations of Homo sapiens PRIM2 in MSigDB transcription factor motif sets, through Pathway Commons

PRIM2 has its expression controlled by GABPA; GABPB2; PAX2.